# hydronephrosis

Organism: Xenopus laevis
Source: Alliance of Genome Resources disease annotations
Evidence codes: IEA electronic annotation

An urinary system disease that is characterized by swelling of one or both kidneys due to incomplete voiding of urine.

Associated genes (3):
- agt.L (angiotensinogen L homeolog): implicated via orthology, IEA based on AGT (Hsa)
- agt.S (angiotensinogen S homeolog): implicated via orthology, IEA based on AGT (Hsa)
- havcr1.L (hepatitis A virus cellular receptor 1 L homeolog): marker via orthology, IEA based on HAVCR1 (Hsa)

Further genes annotated to more specific terms (7):
- bmp4.L (bone morphogenetic protein 4 L homeolog)
- bmp4.S (bone morphogenetic protein 4 S homeolog)
- mmp9.2.L (matrix metallopeptidase 9 gene 2 L homeolog)
- mmp9.2.S (matrix metallopeptidase 9 gene 2 S homeolog)
- mmp9.S (matrix metallopeptidase 9 gene 1 S homeolog)
- tbx18.L (T-box 18 L homeolog)
- tbx18.S (T-box 18 S homeolog)

Identifier: DOID:11111
Synonyms: hydronephroses
Parent terms: is a urinary tract obstruction; is a kidney disease
Child terms with annotated genes: congenital anomalies of the kidney and urinary tract 2 (7)
